juxtaparanode region of axon
Homo sapiens, Harmonizome dataset COMPARTMENTS Text-mining Protein Localization Evidence Scores

A region of an axon near a node of Ranvier that is between the paranode and internode regions. (Gene Ontology, GO_0044224)

Set type: cellular component
Association: protein-cellular component associations from automated text-mining of biomedical literature
Measurement: association by text-mining

Genes (46):
- CNTNAP1 (contactin associated protein 1)
- KCNA2 (potassium voltage-gated channel subfamily A member 2)
- KCNA1 (potassium voltage-gated channel subfamily A member 1)
- CNTN2 (contactin 2)
- KCNAB2 (potassium voltage-gated channel subfamily A regulatory beta subunit 2)
- CNTNAP2 (contactin associated protein 2)
- KCNA6 (potassium voltage-gated channel subfamily A member 6)
- NFASC (neurofascin)
- MARCHF7 (membrane associated ring-CH-type finger 7)
- KCNAB1 (potassium voltage-gated channel subfamily A regulatory beta subunit 1)
- GAL3ST1 (galactose-3-O-sulfotransferase 1)
- KCNA4 (potassium voltage-gated channel subfamily A member 4)
- EPB41 (erythrocyte membrane protein band 4.1)
- DACT2 (dishevelled binding antagonist of beta catenin 2)
- EPB41L2 (erythrocyte membrane protein band 4.1 like 2)
- SCN8A (sodium voltage-gated channel alpha subunit 8)
- KCNQ2 (potassium voltage-gated channel subfamily Q member 2)
- UGT8 (UDP glycosyltransferase 8)
- GJC3 (gap junction protein gamma 3)
- CADM3 (cell adhesion molecule 3)
- KCNC1 (potassium voltage-gated channel subfamily C member 1)
- ADAM22 (ADAM metallopeptidase domain 22)
- MPZ (myelin protein zero)
- DLG4 (discs large MAGUK scaffold protein 4)
- SLC28A2 (solute carrier family 28 member 2)
- SH3GL1 (SH3 domain containing GRB2 like 1, endophilin A2)
- ANK3 (ankyrin 3)
- WHRN (whirlin)
- LGI1 (leucine rich glioma inactivated 1)
- PTPRB (protein tyrosine phosphatase receptor type B)
- GJB1 (gap junction protein beta 1)
- ADD2 (adducin 2)
- PRX (periaxin)
- SPTBN4 (spectrin beta, non-erythrocytic 4)
- CKAP4 (cytoskeleton associated protein 4)
- SEPTIN2 (septin 2)
- SDC3 (syndecan 3)
- PTPRZ1 (protein tyrosine phosphatase receptor type Z1)
- MBP (myelin basic protein)
- CSF1 (colony stimulating factor 1)
- SCN3A (sodium voltage-gated channel alpha subunit 3)
- KCNA5 (potassium voltage-gated channel subfamily A member 5)
- NRCAM (neuronal cell adhesion molecule)
- DNM1 (dynamin 1)
- NF2 (NF2, moesin-ezrin-radixin like (MERLIN) tumor suppressor)
- CADM1 (cell adhesion molecule 1)
